Organism: Pseudomonas aeruginosa PAO1
Source: Gene Ontology annotations
Aspect: molecular function
Evidence codes: IEA electronic annotation

Genes annotated directly (1):
- thiI (thiamine biosynthesis protein ThiI): enables, IEA

GO term: tRNA-uracil-4 sulfurtransferase activity
Catalyzes the reaction: ATP + [ThiI sulfur-carrier protein]-S-sulfanyl-L-cysteine + uracil in tRNA + 2 reduced ferredoxin [iron-sulfur] cluster = AMP + diphosphate + 4-thiouracil in tRNA + [ThiI sulfur-carrier protein]-L-cysteine + 2 oxidized ferredoxin [iron-sulfur] cluster.
Identifier: GO:0140741
Synonyms: tRNA U4 sulfurtransferase; tRNA uracil 4 sulfurtransferase; tRNA uracil 4-sulfurtransferase
Parent terms: is a sulfurtransferase activity; is a catalytic activity, acting on a tRNA
